Organism: Mus musculus
Source: DIANA-TarBase v9

Targets supported by HITS-CLIP (17):
Adrb2, B4galt1, Bcl7c, Clptm1l, Dgke, Eme2, Epha2, Mapk8ip3, Marchf8, Nfe2l1, Nfil3, Polr2l, Prr13, Psme4, Seh1l, Selenot, Ube2z

Targets supported by Western Blot, qPCR (2):
- Rbms1 (RNA binding motif, single stranded interacting protein 1)
- Myc (Myc proto-oncogene, bHLH transcription factor)

microRNA: mmu-miR-383-5p
